Organism: Danio rerio
Source: FishEnrichr library GO Biological Process 2018
Set type: genes annotated to a Gene Ontology biological process

Genes (15):
LOC100331938, smad5, gdf7, tgfbr1a, gdf3, bmp7a, tgfbr1b, acvr1ba, gdf9, bmp7b, smad1, gdf2, gdf5, acvrl1, tdgf1

Gene set: acvr1bb
